ZNF382 (zinc finger protein 382)
Homo sapiens, TFLink, small- and large-scale evidence

Targets (2013):
ABCB9, ABCD2, ABCD3, ABHD10, ABHD12, ABHD13, ABITRAM, ABLIM2, ABR, ABRACL, ACAD10, ACAD8, ACADL, ACADS, ACAP3, ACER2, ACLY, ACOT13, ACP1, ACP3, ACSL4, ACSM3, ACSS1, ACTR2, ACTR3,
ACTR6, ACVR1, ACVR1B, ACVR1C, ADAMTS10, ADAMTS17, ADAMTS6, ADAMTSL1, ADAR, ADCK1, ADCY6, ADGB, ADGRA3, ADGRF2P, ADGRF3, ADGRG6, ADGRL1, ADGRL2, ADIPOR1, ADNP, ADORA3, ADRA1A, ADRM1, AFAP1, AFF3,
AFF4, AFG3L2, AGGF1, AGL, AGTPBP1, AK2, AKAP10, AKAP17A, AKAP19, AKAP7, AKNA, AKTIP, ALDH1A1, ALDH7A1, ALDOA, ALDOC, ALG1, ALG10B, ALG13, ALG1L1P, ALG5, ALKBH2, ALKBH3, ALMS1, ALOX15,
AMACR, AMBRA1, AMDHD1, AMDHD2, AMMECR1L, AMOT, AMPD3, ANAPC13, ANAPC2, ANGPTL8, ANK2, ANK3, ANKLE2, ANKRD13A, ANKRD17, ANKRD18B, ANKRD20A4P, ANKRD36, ANKRD36B, ANKRD40, ANKRD50, ANO2, ANO3, ANO5, ANO6,
ANXA2, ANXA2R, ANXA5, ANXA9, AOPEP, AP1B1, AP1G1, AP3D1, AP4M1, AP5Z1, APBB2, APC, API5, APLN, APOBEC3B, APOL2, APOO, APPL2, AQP4, AQR, ARB2A, AREG, AREL1, ARFGEF2, ARFIP1,
ARFIP2, ARGLU1, ARHGAP11B, ARHGAP15, ARHGAP22, ARHGAP25, ARHGAP27, ARHGAP4, ARHGEF3, ARID1A, ARID1B, ARID2, ARID4A, ARL14EPL, ARL5B, ARMC5, ARMCX5, ARPC3, ARRDC4, ART3, ASAP1, ASB3, ASPHD1, ATAD1, ATAD2,
ATAD2B, ATF1, ATF7IP, ATG16L1, ATIC, ATL2, ATN1, ATOSA, ATP11A, ATP11C, ATP13A3, ATP2B4, ATP2C1, ATP5F1A, ATP6AP2, ATP6V0A1, ATP6V0D1, ATP6V1C1, ATP6V1G1, ATP6V1G2, ATP6V1G2-DDX39B, ATP8A1, ATXN2L, AZIN2, B3GAT1,
B4GALNT1, B4GALT4, B4GALT6, B4GAT1, BACH1, BACH2, BAG6, BAK1, BANF1, BARX1, BAX, BAZ1A, BAZ2B, BBLN, BBS4, BBS9, BBX, BDKRB2, BDNF, BDP1, BEND3, BET1L, BEX4, BICRA, BIRC3,
BIRC6, BLOC1S1, BLTP1, BLVRA, BLZF1, BMP1, BNC2, BORA, BPHL, BPTF, BRAP, BRCA2, BRF2, BRI3BP, BRK1, BRWD1, BRWD3, BSCL2, BTBD3, BTNL8, C11orf65, C11orf68, C12orf43, C17orf75, C19orf47,
C19orf81, C1QBP, C1QTNF1, C1QTNF3, C20orf204, C3orf52, C4orf46, C4orf51, C5orf46, C6orf118, C6orf163, C7orf25, C8orf34, CA1, CA2, CACFD1, CACNA1A, CACNB4, CACTIN, CACUL1, CALCRL, CALD1, CALM1, CALM2, CALM3,
CALR3, CAMK1G, CAMK2D, CAMK2N2, CAMTA1, CAND1, CAPG, CAPN14, CAPN7, CAPS2, CARD10, CARD14, CARHSP1, CASP9, CAT, CATSPERG, CBFA2T2, CBLB, CBLN3, CBR4, CC2D2A, CCAR1, CCAR2, CCDC125, CCDC141,
CCDC159, CCDC30, CCDC32, CCDC38, CCDC59, CCDC83, CCDC85A, CCDC88A, CCKBR, CCM2, CCNB3, CCNC, CCNE1, CCNF, CCNT2, CCSAP, CCT4, CCT5, CCT8, CCZ1, CCZ1B, CD22, CD274, CD37, CD44,
CDC42SE1, CDC73, CDH2, CDIP1, CDK13, CDK17, CDK4, CDK6, CDK8, CDKL4, CDKL5, CDON, CDR2, CELF2, CELSR3, CENPF, CENPM, CEP104, CEP295, CEP63, CEP72, CEP95, CEP97, CERS6, CES3,
CFAP144, CFAP20, CFAP206, CFAP251, CFAP410, CFAP52, CFAP61, CFDP1, CGB7, CGGBP1, CGRRF1, CH25H, CHAF1A, CHIC1, CHLSN, CHM, CHML, CHN2, CHRNA10, CHRNB1, CHRNB4, CISD1, CLDN4, CLIC1, CLIP1,
CLK3, CLMP, CLN3, CLPX, CLSTN3, CMAS, CMPK1, CNGA3, CNIH1, CNIH2, CNOT6L, CNTRL, COG6, COIL, COL19A1, COL24A1, COL6A1, COMMD2, COMMD3, COMMD4, COMMD8, COMMD9, COMTD1, COPA, COPS2,
COPS4, COPS7B, COQ2, COQ8A, CORO1C, CORO2A, COX15, COX16, COX19, COX6A1, CPAMD8, CPEB1, CPED1, CPOX, CPSF2, CPTP, CREB3L4, CREB5, CREBZF, CRIPAK, CRISPLD1, CRKL, CROCC2, CRYGS, CRYL1,
CRYM, CSF1, CSK, CSNK1E, CSNK1G3, CSNK2B, CSRNP3, CSTPP1, CTNNB1, CTPS2, CTSB, CUEDC1, CUEDC2, CUL5, CUTC, CWC27, CWF19L1, CX3CL1, CXorf58, CYC1, CYCS, CYP2D6, CYP2E1, CYP2R1, CYP4F3,
CYRIB, CYTH2, DAAM1, DAB1, DACH1, DAGLB, DAP3, DARS1, DCDC2B, DCP1B, DDHD2, DDR2, DDX11, DDX39A, DDX46, DDX5, DDX51, DECR2, DENND1C, DENND2B, DEPDC1, DFFB, DGKG, DGKZ, DHRS4L2,
DHRS7B, DHX30, DHX57, DISP1, DKC1, DLG1, DMAP1, DMKN, DNAAF11, DNAAF3, DNAAF5, DNAH12, DNAH9, DNAI4, DNAJB1, DNAJB11, DNAJB13, DNAJC13, DNAJC16, DNAJC25, DNAJC25-GNG10, DNAJC27, DNAJC6, DNER, DNMT3A,
DNPEP, DOCK5, DOCK6, DOCK7, DOLK, DPP4, DPYSL4, DRAP1, DRC3, DRD3, DRG2, DSG1, DTNA, DTX4, DUSP6, DVL2, DYNC2I1, DZANK1, EAF2, ECHDC1, ECI1, ECT2, EDEM1, EDEM2, EEA1,
EEF1D, EEFSEC, EFHC1, EFNA3, EFNA5, EGFL8, EGFR, EGR3, EHD1, EHD3, EID2B, EIF1, EIF1AD, EIF2B3, EIF3E, EIF3F, EIF3M, EIF4E2, EIF5, ELAPOR2, ELAVL2, ELF2, ELOA2, ELOVL5, ELOVL6,
ELP1, ELP4, ELSPBP1, EMC1, EMC4, EML2, EMP1, ENAH, ENC1, ENKD1, ENPP2, ENPP3, ENTPD6, ENTPD7, EOLA1, EOMES, EP400, EP400P1, EPAS1, EPB41L3, EPB41L4B, EPC1, EPCAM, EPDR1, EPG5,
EPHA2, EPHB3, EPN1, ERBB4, ERC1, ERCC6L2, ERICH1, ERLEC1, ERO1B, ERV3-1, ESF1, ESR2, ETFDH, ETNPPL, ETV4, EXD3, EXOC1, EXOC2, EXOC4, EXOC7, EXOSC7, EXOSC8, EXTL3, EYA1, EZH1,
FABP2, FAHD2A, FAM107B, FAM110B, FAM117A, FAM120A, FAM120AOS, FAM13C, FAM162A, FAM168A, FAM221A, FAM229B, FAM234B, FANCG, FANCL, FANK1, FARP2, FBRSL1, FBXL2, FBXL5, FBXO15, FBXO22, FBXO27, FBXO38, FBXO45,
FBXW7, FCGR1A, FCHSD1, FCSK, FGD6, FGFR2, FHL1, FHOD1, FIRRM, FJX1, FKSG49, FKSG63, FKTN, FLACC1, FLRT3, FLVCR1, FMO4, FNDC3B, FNIP2, FOXB2, FOXN1, FOXP1, FOXP2, FPGS, FREM1,
FRG1, FRMD4A, FRMD6, FRYL, FSBP, FSD1L, FSIP2, FYRD1, FZD1, FZD3, G6PC3, GABARAPL1, GABRB3, GALK2, GALNT11, GALNT3, GALNTL5, GAP43, GAPVD1, GAR1, GARNL3, GAS7, GATA6, GATAD1, GATB,
GBA1, GBP2, GCA, GCHFR, GCK, GCNT1, GCSH, GDE1, GEMIN4, GET1, GET4, GFAP, GFPT1, GGA2, GGCX, GGNBP2, GGT1, GHRHR, GIN1, GINS1, GINS4, GJA3, GJB2, GJB6, GJC1,
GK5, GLI1, GLIPR1, GLIPR1L1, GLIPR1L2, GLRA1, GLRX2, GLRX3, GLYCTK, GLYR1, GMCL1, GMDS, GMPPA, GNA12, GNAZ, GNB1L, GNB2, GNG3, GNG4, GNL3, GNPTAB, GORAB, GORASP1, GORASP2, GPANK1,
GPATCH3, GPBP1L1, GPHRA, GPHRB, GPI, GPN1, GPR157, GPR158, GPR176, GPR180, GPR20, GPR21, GPRASP3, GPX5, GRAMD1A, GRAMD1B, GRAMD1C, GRB10, GRHPR, GRIA2, GRIN2A, GRN, GSKIP, GSTCD, GTF2A1,
GTF2B, GTF2H1, GTPBP2, GTPBP6, GTSF1, GUK1, GZF1, H2BC18, H4C1, HACL2, HAL, HAPSTR1, HAUS5, HBEGF, HBP1, HDAC4, HDAC5, HDAC7, HDAC8, HDAC9, HDDC2, HEATR1, HERC3, HERC6, HEY2,
HIGD1B, HIGD2B, HILPDA, HIP1R, HIPK1, HIRA, HMGA2, HMGCR, HMGN2, HMGN4, HNRNPA1, HNRNPLL, HNRNPUL1, HOXA10, HOXA5, HOXB3, HOXD9, HPS3, HPS5, HSBP1L1, HSD11B1, HSD17B4, HSF2, HSF2BP, HSPD1,
HSPE1, HSPE1-MOB4, HTR1B, HTR5A, IBTK, ICE1, ID1, IDH1, IDH3B, IDS, IFFO1, IFRD1, IFRD2, IFT46, IFT54, IFT70A, IGHMBP2, IGHV1-3, IGLV3-19, IGSF3, IKBKE, IL10RA, IL21R, IL33, IL34,
IL5, IL6, IMMP1L, IMPA1, IMPDH1, INHBA, INO80D, INPP5B, INTS1, INTS11, INTS12, INTS8, INTU, IP6K2, IQANK1, IQCF3, IQGAP1, IRS2, ISG20, ISLR2, ITGA7, ITGB1, ITPR1, ITPRIP, JADE2,
JMJD4, JOSD2, JUN, KANSL1, KANSL3, KARS1, KAZN, KBTBD6, KCNA4, KCNB1, KCNC3, KCNK1, KCNMB2, KCNN3, KCNQ2, KCTD12, KCTD16, KCTD5, KDM1A, KDM3A, KHNYN, KIAA0513, KIAA0825, KIAA1586, KIDINS220,
KIF1A, KIF6, KIFAP3, KLC4, KLF13, KLHL25, KLHL27, KLHL4, KLHL7, KLRC4-KLRK1, KLRK1, KMT2C, KRABD3, KRABD4, KRT10, KRTCAP2, KTN1, LACTB2, LAMP1, LAMTOR1, LARP1B, LARP4B, LCORL, LCP1, LGALS3BP,
LGALS8, LGI3, LHB, LHFPL3, LHPP, LHX6, LIG1, LIG4, LIMCH1, LIMK2, LIMS1, LIN54, LINGO4, LIPH, LMBR1, LMNTD1, LNP1, LOC102724159, LOXL1, LPAR1, LRATD2, LRBA, LRMDA, LRP3, LRP6,
LRPAP1, LRRC17, LRRC28, LRRC37A3, LRRC37B, LRRC41, LRRC59, LRRC63, LRRC71, LRRN3, LRRTM3, LSG1, LSM6, LTBP1, LTBP4, LXN, LYPLA2, LYSMD4, LYST, MACF1, MAD1L1, MAEA, MALT1, MAML1, MAML3,
MAN2B2, MAP2K4, MAP7D1, MAPK14, MAPK1IP1L, MAPKBP1, MARCHF8, MARCOL, MAST2, MAST4, MASTL, MATN2, MBD3, MBTPS2, MCCC2, MCF2L, MCM7, MCMBP, MCMDC2, MCOLN1, MDC1, MDM2, MECP2, MECR, MED23,
MED24, MED27, MEGF11, MEIG1, MEST, MET, METAP1, METTL18, METTL25, METTL4, METTL5, MEX3B, MEX3C, MFAP3, MFAP3L, MFF, MFSD1, MFSD6, MIA, MIA-RAB4B, MICALL1, MICU2, MIMS1, MINDY1, MITF,
MIX23, MKRN1, MLEC, MLLT1, MLLT3, MLX, MMEL1, MMP10, MMP24OS, MNAT1, MOB4, MPDZ, MPP7, MPPE1, MPRIP, MPZL3, MRFAP1, MRM1, MRPL16, MRPL19, MRPL2, MRPL3, MRPL39, MRPL44, MRPL45,
MRPL50, MRPS5, MSANTD3, MSH2, MSI2, MSTO1, MTA1, MTAP, MTCH1, MTERF4, MTF2, MTFR1L, MTLN, MTMR3, MTX2, MUCL1, MX2, MXI1, MYC, MYH9, MYL6, MYLIP, MYLK3, MYO1A, MYO1D,
MYO5C, MYOM2, MYOM3, MZT1, MZT2A, MZT2B, N4BP1, NAA16, NAA35, NAALAD2, NAE1, NAIF1, NALCN, NANS, NAP1L4, NAPEPLD, NAV2, NBPF11, NBPF12, NBPF14, NBPF15, NBPF19, NBPF3, NCALD, NCAM1,
NCAPG2, NCBP2L, NCEH1, NCOA7, NDC80, NDEL1, NDRG1, NDST3, NDST4, NDUFA7, NDUFAF1, NDUFAF5, NDUFB7, NDUFV1, NEGR1, NEK9, NET1, NF2, NFE2L1, NFIB, NFKB1, NFKBIA, NFKBIL1, NGLY1, NHLH2,
NHSL1, NKIRAS1, NLRP1, NME7, NMT2, NOB1, NOC4L, NOL3, NOP10, NOTCH2NLA, NOTCH3, NOXA1, NPAS3, NPIPB8, NPLOC4, NPM1, NPRL3, NQO2, NR2F2, NR3C2, NRARP, NRAS, NRG1, NSG2, NSMCE1,
NSUN6, NSUN7, NT5C3A, NTN3, NUDT11, NUDT9, NUP155, NUP188, NUP42, NUP43, NUP54, NUP88, NUPR1, NUTM1, OAT, OAZ2, OBSCN, OBSCN-AS1, OCIAD1, ODAD4, OMA1, OPN3, ORC3, OSBP2, OSBPL2,
OSCP1, OTUD3, OXR1, OXSR1, P2RX6, P3H2, P3H3, PABIR3, PABPC1, PABPC1L, PABPN1, PACS1, PACSIN2, PAK1, PALM2AKAP2, PALMD, PAM, PAQR4, PARP8, PATL1, PBRM1, PBX1, PBX4, PC, PCBP2,
PCCB, PCDH1, PCDHB10, PCLAF, PCSK4, PCYOX1, PDCD10, PDCD2, PDCD4, PDCD6IP, PDCD7, PDCL3, PDE11A, PDE1A, PDE4B, PDE4DIP, PDE5A, PDE7B, PDLIM5, PDP1, PDXDC1, PDZD7, PDZRN3, PEX26, PEX5L,
PFDN4, PGAP1, PGLYRP4, PGM2, PHACTR4, PHAX, PHF12, PHF14, PHF21A, PHKB, PHLDB1, PHLDB3, PHTF2, PI4KB, PIAS1, PIAS4, PICALM, PIF1, PIGL, PIGU, PIH1D1, PIK3CA, PIKFYVE, PIM3, PIP4P1,
PIP4P2, PIP5K1A, PITPNM2, PKM, PKMYT1, PLA2G4C, PLA2G4E, PLAC8, PLBD2, PLCE1, PLCXD1, PLD1, PLD3, PLEKHF1, PLEKHG5, PLEKHG6, PLEKHM1, PLK4, PLOD2, PLPP3, PLPP4, PLSCR1, PLSCR4, PLXNA4, PLXNB1,
PLXNB3, PML, PNMA8A, POC1B, POC5, PODXL, POLG2, POLR1D, POLR2J3, POLR2K, POLR2M, POMP, POP4, POU2F2, POU6F2, PPARD, PPARGC1A, PPHLN1, PPIA, PPIP5K2, PPM1B, PPM1G, PPM1K, PPM1L, PPP1CC,
PPP1R11, PPP1R12A, PPP1R12C, PPP2R1A, PPP2R2A, PPP2R3B, PPP2R5C, PPP4R3A, PPP6R1, PRAME, PRDM1, PRKAR2A, PRKCE, PRKD2, PRMT5, PRMT6, PROZ, PRPF39, PRPF6, PRPF8, PRUNE2, PRXL2A, PSAT1, PSG11, PSG5,
PSG9, PSMC6, PSMD13, PSMG2, PSPH, PTBP1, PTCH1, PTK7, PTMA, PTOV1, PTP4A2, PTPA, PTPDC1, PTPN12, PTPN13, PTPN4, PTPN9, PTPRF, PTPRH, PTPRM, PTPRZ1, PUF60, PUM3, PYCR3, PYGL,
PYURF, QRFPR, QSER1, QSOX1, R3HCC1, R3HDM2, RAB1B, RAB21, RAB28, RAB2A, RAB2B, RAB30, RAB3D, RAB7A, RABEP1, RABGAP1, RABGAP1L, RABGGTB, RABL2B, RAD21L1, RAD54L, RAD9A, RAI14, RALB, RALBP1,
RALGAPA1, RALGDS, RALYL, RAP2C, RAPGEF4, RAPGEF6, RARA, RARB, RARS2, RASA4, RASGRP3, RASSF6, RBBP6, RBFOX2, RBFOX3, RBM19, RBM26, RBM45, RBM5, RC3H2, RCAN1, RCC1, RCN1, REEP4, REEP6,
RETREG3, RFFL, RGS12, RGS3, RGS4, RGS7, RHEB, RHOBTB3, RHOC, RHOJ, RIC8A, RIF1, RILPL1, RIMOC1, RIPOR1, RMDN1, RNASEK, RNASEK-C17orf49, RNF149, RNF220, RNMT, RPA1, RPA3, RPAIN, RPF2,
RPGR, RPL10A, RPL15, RPL26L1, RPL27, RPL27A, RPL3, RPL37, RPS28, RPS3, RPS6, RPS6KA1, RPS7, RPTOR, RRBP1, RRM1, RRM2B, RRP1B, RSAD1, RSL24D1, RTL10, RTL5, RTN4, RUFY2, RUFY3,
RUMY1, RUNX1T1, RUNX2, RWDD2B, RWDD4, RYR2, RYR3, S100A2, SAE1, SAMD10, SAP30, SARAF, SART3, SAXO5, SBF2, SCD, SCFD2, SCGB1D2, SCML4, SCN8A, SCNN1G, SCO2, SCP2D1, SCPEP1, SCYL3,
SDAD1, SDSL, SEC22B, SEC23IP, SEC61G, SECISBP2, SECISBP2L, SELENOH, SELENOK, SEMA3E, SEMA6A, SEPHS2, SEPTIN11, SERAC1, SERPINI1, SERTAD2, SERTAD3, SETD2, SETD7, SEZ6L2, SF3A3, SF3B3, SFPQ, SFTA2, SFTPC,
SGCB, SGO2, SH2D4A, SH2D6, SH3BP4, SH3D19, SH3GL1, SH3KBP1, SH3YL1, SHANK2, SHCBP1, SIGLEC11, SIRPA, SIRT1, SIVA1, SLAMF7, SLC10A3, SLC10A5, SLC11A2, SLC12A7, SLC16A1, SLC16A5, SLC1A1, SLC1A3, SLC1A4,
SLC20A1, SLC20A2, SLC22A11, SLC25A19, SLC25A37, SLC26A11, SLC26A9, SLC27A5, SLC2A2, SLC2A9, SLC30A6, SLC30A8, SLC35E2B, SLC35E3, SLC35F5, SLC36A1, SLC37A2, SLC37A3, SLC38A9, SLC39A13, SLC3A2, SLC44A1, SLC4A7, SLC60A1, SLC61A1,
SLC6A6, SLC71A2, SLC71A3P, SLC9A6, SLC9B1, SLCO4C1, SLCO5A1, SMAD4, SMARCA2, SMARCA5, SMARCAD1, SMARCC1, SMARCD2, SMC3, SMLR1, SMNDC1, SMOX, SMPD4, SMU1, SMYD4, SNAP23, SNAP47, SNAPC1, SNAPC4, SNIP1,
SNRPB, SNTA1, SNTG1, SNX1, SNX14, SNX19, SNX27, SNX8, SOCS2, SOCS4, SOCS7, SOX13, SOX5, SOX6, SPACA5, SPACA6, SPAG8, SPANXB1, SPAST, SPATA22, SPATA31H1, SPATS2, SPDYE2B, SPEF2, SPEN,
SPG11, SPG7, SPNS1, SPOCD1, SPOCK1, SPON1, SPPL3, SPRED2, SPTB, SPTBN1, SRA1, SREK1IP1, SRGAP2, SRP19, SRP54, SRP9, SRPRB, SSBP2, SSBP3, SSH2, SSR1, SSR2, ST18, ST7, ST8SIA5,
STAC, STAMBP, STAT3, STAT5B, STEEP1, STIL, STIM1, STING1, STIP1, STK17A, STK17B, STK25, STK3, STK4, STK40, STKLD1, STMN1, STMN4, STOML1, STOX1, STOX2, STRA6, STUM, STX16, STX16-NPEPL1,
STX17, STX18, STX2, STX3, STX4, STX8, STYX, SUB1, SUCLG1, SUGT1, SULT1C2, SUPV3L1, SUZ12, SV2C, SVOP, SYBU, SYNE2, SYNGR2, SYNJ2BP, SYNJ2BP-COX16, SYNPR, SYNRG, SYT1, SYT12, SYT4,
SYTL2, TAAR5, TAB2, TACC3, TACO1, TACR1, TAF12, TAF5, TAFA2, TAMM41, TAP2, TAPT1, TARS2, TARS3, TASOR2, TATDN3, TBC1D14, TBC1D19, TBC1D5, TBCCD1, TBCD, TBCEL, TBL1X, TBL3, TBPL1,
TCAF2C, TCEA1, TCEAL4, TCEANC, TCF25, TCF4, TCF7L2, TCFL5, TCHP, TDP2, TDRKH, TECR, TENT2, TERF2IP, TFAP2B, TFDP2, TFE3, TFPI, TGFBI, TGIF1, TGS1, THADA, THAP2, THOC3, THUMPD1,
THYN1, TIGD1, TIMM10B, TIMM29, TIMM44, TIPE1, TKT, TLCD3A, TLE2, TLE4, TLE6, TLK2, TLR3, TM2D3, TM4SF4, TM9SF4, TMC4, TMC6, TMCC3, TMCO1, TMEM100, TMEM101, TMEM126A, TMEM129, TMEM131,
TMEM135, TMEM14C, TMEM167B, TMEM183A, TMEM190, TMEM191C, TMEM201, TMEM205, TMEM209, TMEM216, TMEM219, TMEM222, TMEM223, TMEM248, TMEM26, TMEM260, TMEM268, TMEM33, TMEM39A, TMEM45A, TMEM60, TMEM62, TMEM63A, TMEM68, TMEM69,
TMEM9B, TMF1, TMIGD3, TMOD3, TMPRSS9, TMT1B, TNF, TNFRSF19, TNIP3, TNNT1, TNRC6B, TNS1, TOM1L1, TOM1L2, TOMM20, TOMM40, TOMM7, TOP3B, TOR1A, TOR1B, TOX4, TP53BP1, TP53INP1, TPM1, TPM3,
TPM4, TPP1, TPPP, TPRG1, TRABD2A, TRAJ2, TRAJ59, TRAM1, TRAPPC12, TRAPPC8, TRAV41, TRIB1, TRIM2, TRIM26, TRIM45, TRIM46, TRIM5, TRIM9, TRIO, TRIOBP, TRIP10, TRIP4, TRMU, TRPM8, TRPV3,
TSC22D1, TSC22D2, TSC22D3, TSC22D4, TSEN2, TSLIG3A, TSPAN10, TSPAN14, TSPYL4, TSSC4, TTC21A, TTC27, TTC28, TTC4, TTLL11, TTLL7, TUBB4B, TUBE1, TUBG1, TUBGCP2, TUBGCP3, TULP3, TUT7, TVP23B, TVP23C,
TXLNB, TXNDC15, TXNRD1, TYMS, U2SURP, UBA2, UBAP1, UBB, UBC, UBE2E2, UBE2G1, UBE2G2, UBE2L5, UBE2Q1, UBE3C, UBE4A, UBN1, UBQLN1, UBR1, UBR7, UBTF, UBXN2A, UBXN2B, UBXN6, UGT1A1,
UNC93B1, UPF1, UPK3BL1, UPP1, UQCC1, UQCR11, USF1, USP3, USP30, USP33, USP36, USP38, USP40, USP42, USP53, USP54, UTP14A, UTP3, UVSSA, VAMP8, VANGL1, VASP, VAV1, VCP, VGLL4,
VLDLR, VMP1, VPS25, VPS26C, VPS33A, VPS35L, VPS41, VPS51, VRK2, VRK3, VSIG10, VSIG8, VSIR, VSNL1, VTA1, VTN, VWF, WAC, WARS1, WASHC2A, WASHC2C, WASHC3, WASHC4, WDHD1, WDR11,
WDR20, WDR36, WDR48, WDR53, WDR73, WDR90, WIPF2, WNK1, WSCD1, WT1, XKR9, XPO6, XPOT, XRCC2, XTBD1, YAF2, YBX3, YES1, YIPF2, YIPF6, YME1L1, YPEL5, YTHDC1, YWHAQ, YWHAZ,
ZAR1L, ZBED11, ZBED6, ZBP1, ZBTB10, ZBTB18, ZBTB20, ZBTB35, ZC3H11A, ZC3H11B, ZC3H12C, ZC3H15, ZC3HC1, ZDHHC14, ZDHHC4, ZEB2, ZFAND1, ZFAND4, ZFAT, ZFC3H1, ZFHX3, ZFP14, ZFP36L2, ZFYVE26, ZGRF1,
ZHX2, ZIC2, ZKSCAN8, ZMIZ1, ZMPSTE24, ZMYM6, ZNF106, ZNF114, ZNF117, ZNF138, ZNF155, ZNF177, ZNF182, ZNF189, ZNF197, ZNF217, ZNF226, ZNF229, ZNF235, ZNF254, ZNF28, ZNF280B, ZNF280C, ZNF284, ZNF286A,
ZNF286B, ZNF3, ZNF33B, ZNF350, ZNF354B, ZNF385A, ZNF404, ZNF43, ZNF430, ZNF451, ZNF461, ZNF473, ZNF483, ZNF490, ZNF500, ZNF510, ZNF511, ZNF511-PRAP1, ZNF516, ZNF519, ZNF521, ZNF532, ZNF552, ZNF559, ZNF57,
ZNF579, ZNF587, ZNF589, ZNF608, ZNF609, ZNF614, ZNF621, ZNF624, ZNF628, ZNF638, ZNF641, ZNF654, ZNF658, ZNF667, ZNF680, ZNF704, ZNF717, ZNF736, ZNF773, ZNF776, ZNF782, ZNF791, ZNF793, ZNF827, ZNF83,
ZNF84, ZNF846, ZNF865, ZNF875, ZNF91, ZNG1C, ZNG1E, ZNRD2, ZP1, ZSCAN5A, ZSCAN9, ZSWIM2, ZSWIM8
